Organism: Drosophila melanogaster
Source: FlyEnrichr library WikiPathways 2018
Set type: genes taking part in a curated pathway

Genes (25):
- Cdc6 (Cell division cycle 6)
- Cdc7 (Cdc7 kinase)
- CG8142 (uncharacterized protein)
- dup (double parked)
- Gnf1 (Germ line transcription factor 1)
- Mcm10 (Minichromosome maintenance 10)
- Mcm2 (Minichromosome maintenance 2)
- Mcm3 (Minichromosome maintenance 3)
- Mcm5 (Minichromosome maintenance 5)
- Mcm6 (Minichromosome maintenance 6)
- Mcm7 (Minichromosome maintenance 7)
- Orc6 (Origin recognition complex subunit 6)
- PCNA (Proliferating cell nuclear antigen)
- PolA1 (DNA polymerase alpha subunit 1)
- PolA2 (DNA polymerase alpha subunit 2)
- PolD2 (DNA polymerase delta subunit 2)
- PolE1 (DNA polymerase epsilon subunit 1)
- Prim1 (DNA primase subunit 1)
- Prim2 (DNA primase subunit 2)
- RfC3 (Replication factor C subunit 3)
- RfC38 (Replication factor C 38kD subunit)
- RfC4 (Replication factor C subunit 4)
- RPA1 (Replication protein A1)
- RPA2 (Replication protein A2)
- Ubi-p63E (Ubiquitin-63E)

Gene list: DNA Replication WP565
